# FOXP1 (forkhead box P1) (part 4 of 8)

Organism: Homo sapiens
Source: GTRD 20.06
Method: at least one ChIP-seq meta-cluster of the factor in the promoter, -1000 to +100 bp from the transcription start site

Bound genes, continued:
ENSG00000259109, ENSG00000259121, ENSG00000259130, ENSG00000259132, ENSG00000259161, ENSG00000259164, ENSG00000259171, ENSG00000259191, ENSG00000259201, ENSG00000259215, ENSG00000259232, ENSG00000259235, ENSG00000259238, ENSG00000259242, ENSG00000259251, ENSG00000259273, ENSG00000259288, ENSG00000259300, ENSG00000259301, ENSG00000259315, ENSG00000259316, ENSG00000259322, ENSG00000259337, ENSG00000259347, ENSG00000259349,
ENSG00000259354, ENSG00000259363, ENSG00000259367, ENSG00000259370, ENSG00000259372, ENSG00000259375, ENSG00000259409, ENSG00000259424, ENSG00000259425, ENSG00000259461, ENSG00000259466, ENSG00000259467, ENSG00000259474, ENSG00000259477, ENSG00000259498, ENSG00000259515, ENSG00000259522, ENSG00000259544, ENSG00000259564, ENSG00000259572, ENSG00000259577, ENSG00000259579, ENSG00000259580, ENSG00000259589, ENSG00000259595,
ENSG00000259603, ENSG00000259630, ENSG00000259641, ENSG00000259664, ENSG00000259669, ENSG00000259685, ENSG00000259687, ENSG00000259695, ENSG00000259699, ENSG00000259700, ENSG00000259712, ENSG00000259738, ENSG00000259747, ENSG00000259750, ENSG00000259753, ENSG00000259755, ENSG00000259784, ENSG00000259788, ENSG00000259826, ENSG00000259827, ENSG00000259838, ENSG00000259843, ENSG00000259864, ENSG00000259867, ENSG00000259910,
ENSG00000259943, ENSG00000259953, ENSG00000259984, ENSG00000260000, ENSG00000260007, ENSG00000260010, ENSG00000260018, ENSG00000260057, ENSG00000260081, ENSG00000260093, ENSG00000260101, ENSG00000260148, ENSG00000260156, ENSG00000260170, ENSG00000260173, ENSG00000260209, ENSG00000260213, ENSG00000260219, ENSG00000260233, ENSG00000260249, ENSG00000260274, ENSG00000260281, ENSG00000260282, ENSG00000260285, ENSG00000260317,
ENSG00000260318, ENSG00000260338, ENSG00000260342, ENSG00000260345, ENSG00000260352, ENSG00000260395, ENSG00000260404, ENSG00000260410, ENSG00000260411, ENSG00000260420, ENSG00000260430, ENSG00000260459, ENSG00000260475, ENSG00000260479, ENSG00000260493, ENSG00000260498, ENSG00000260519, ENSG00000260526, ENSG00000260537, ENSG00000260545, ENSG00000260565, ENSG00000260572, ENSG00000260608, ENSG00000260624, ENSG00000260641,
ENSG00000260657, ENSG00000260669, ENSG00000260682, ENSG00000260729, ENSG00000260735, ENSG00000260742, ENSG00000260774, ENSG00000260778, ENSG00000260782, ENSG00000260806, ENSG00000260848, ENSG00000260861, ENSG00000260874, ENSG00000260887, ENSG00000260908, ENSG00000260914, ENSG00000260927, ENSG00000260990, ENSG00000260992, ENSG00000261002, ENSG00000261029, ENSG00000261067, ENSG00000261071, ENSG00000261084, ENSG00000261202,
ENSG00000261215, ENSG00000261220, ENSG00000261227, ENSG00000261235, ENSG00000261242, ENSG00000261278, ENSG00000261348, ENSG00000261416, ENSG00000261420, ENSG00000261423, ENSG00000261427, ENSG00000261431, ENSG00000261439, ENSG00000261442, ENSG00000261459, ENSG00000261471, ENSG00000261485, ENSG00000261487, ENSG00000261496, ENSG00000261514, ENSG00000261522, ENSG00000261553, ENSG00000261575, ENSG00000261582, ENSG00000261595,
ENSG00000261612, ENSG00000261645, ENSG00000261717, ENSG00000261725, ENSG00000261774, ENSG00000261832, ENSG00000261884, ENSG00000261886, ENSG00000262001, ENSG00000262097, ENSG00000262099, ENSG00000262304, ENSG00000262352, ENSG00000262481, ENSG00000262539, ENSG00000262587, ENSG00000262623, ENSG00000262633, ENSG00000262651, ENSG00000262660, ENSG00000262678, ENSG00000262681, ENSG00000262691, ENSG00000262692, ENSG00000262728,
ENSG00000262759, ENSG00000262772, ENSG00000262777, ENSG00000262801, ENSG00000262810, ENSG00000262831, ENSG00000262879, ENSG00000263020, ENSG00000263063, ENSG00000263125, ENSG00000263146, ENSG00000263179, ENSG00000263212, ENSG00000263219, ENSG00000263237, ENSG00000263293, ENSG00000263307, ENSG00000263370, ENSG00000263482, ENSG00000263585, ENSG00000263627, ENSG00000263648, ENSG00000263809, ENSG00000263884, ENSG00000263917,
ENSG00000263934, ENSG00000263963, ENSG00000264031, ENSG00000264057, ENSG00000264066, ENSG00000264070, ENSG00000264093, ENSG00000264116, ENSG00000264138, ENSG00000264148, ENSG00000264187, ENSG00000264289, ENSG00000264300, ENSG00000264458, ENSG00000264488, ENSG00000264538, ENSG00000264545, ENSG00000264630, ENSG00000264662, ENSG00000264772, ENSG00000264775, ENSG00000264845, ENSG00000264860, ENSG00000264920, ENSG00000264970,
ENSG00000265008, ENSG00000265118, ENSG00000265257, ENSG00000265293, ENSG00000265313, ENSG00000265342, ENSG00000265401, ENSG00000265415, ENSG00000265735, ENSG00000265743, ENSG00000265758, ENSG00000265798, ENSG00000265799, ENSG00000265818, ENSG00000265883, ENSG00000265888, ENSG00000265907, ENSG00000266013, ENSG00000266036, ENSG00000266149, ENSG00000266155, ENSG00000266179, ENSG00000266202, ENSG00000266302, ENSG00000266304,
ENSG00000266356, ENSG00000266441, ENSG00000266473, ENSG00000266501, ENSG00000266575, ENSG00000266718, ENSG00000266824, ENSG00000266844, ENSG00000266865, ENSG00000266904, ENSG00000266910, ENSG00000266929, ENSG00000266933, ENSG00000266950, ENSG00000266953, ENSG00000266955, ENSG00000266969, ENSG00000266978, ENSG00000266995, ENSG00000267001, ENSG00000267002, ENSG00000267036, ENSG00000267059, ENSG00000267084, ENSG00000267102,
ENSG00000267110, ENSG00000267120, ENSG00000267121, ENSG00000267140, ENSG00000267168, ENSG00000267173, ENSG00000267174, ENSG00000267179, ENSG00000267228, ENSG00000267239, ENSG00000267261, ENSG00000267265, ENSG00000267278, ENSG00000267280, ENSG00000267282, ENSG00000267292, ENSG00000267299, ENSG00000267312, ENSG00000267314, ENSG00000267321, ENSG00000267325, ENSG00000267334, ENSG00000267335, ENSG00000267340, ENSG00000267360,
ENSG00000267375, ENSG00000267395, ENSG00000267396, ENSG00000267402, ENSG00000267416, ENSG00000267422, ENSG00000267426, ENSG00000267471, ENSG00000267475, ENSG00000267477, ENSG00000267497, ENSG00000267519, ENSG00000267530, ENSG00000267533, ENSG00000267552, ENSG00000267570, ENSG00000267583, ENSG00000267595, ENSG00000267598, ENSG00000267599, ENSG00000267654, ENSG00000267676, ENSG00000267692, ENSG00000267699, ENSG00000267713,
ENSG00000267737, ENSG00000267740, ENSG00000267745, ENSG00000267750, ENSG00000267751, ENSG00000267760, ENSG00000267827, ENSG00000267852, ENSG00000267858, ENSG00000267952, ENSG00000267980, ENSG00000267986, ENSG00000268061, ENSG00000268107, ENSG00000268133, ENSG00000268173, ENSG00000268186, ENSG00000268205, ENSG00000268230, ENSG00000268267, ENSG00000268364, ENSG00000268400, ENSG00000268510, ENSG00000268643, ENSG00000268744,
ENSG00000268750, ENSG00000268758, ENSG00000268784, ENSG00000268790, ENSG00000268804, ENSG00000268858, ENSG00000268870, ENSG00000268889, ENSG00000268983, ENSG00000268997, ENSG00000269019, ENSG00000269038, ENSG00000269054, ENSG00000269095, ENSG00000269107, ENSG00000269139, ENSG00000269145, ENSG00000269154, ENSG00000269181, ENSG00000269303, ENSG00000269307, ENSG00000269388, ENSG00000269403, ENSG00000269476, ENSG00000269514,
ENSG00000269533, ENSG00000269546, ENSG00000269588, ENSG00000269590, ENSG00000269646, ENSG00000269749, ENSG00000269755, ENSG00000269800, ENSG00000269811, ENSG00000269859, ENSG00000269896, ENSG00000269921, ENSG00000269939, ENSG00000269941, ENSG00000269954, ENSG00000269961, ENSG00000270024, ENSG00000270099, ENSG00000270136, ENSG00000270149, ENSG00000270177, ENSG00000270202, ENSG00000270228, ENSG00000270249, ENSG00000270269,
ENSG00000270299, ENSG00000270316, ENSG00000270330, ENSG00000270332, ENSG00000270344, ENSG00000270354, ENSG00000270419, ENSG00000270427, ENSG00000270433, ENSG00000270435, ENSG00000270513, ENSG00000270549, ENSG00000270562, ENSG00000270591, ENSG00000270593, ENSG00000270604, ENSG00000270607, ENSG00000270673, ENSG00000270694, ENSG00000270701, ENSG00000270708, ENSG00000270726, ENSG00000270748, ENSG00000270761, ENSG00000270775,
ENSG00000270850, ENSG00000270876, ENSG00000270892, ENSG00000270982, ENSG00000270997, ENSG00000271002, ENSG00000271025, ENSG00000271040, ENSG00000271048, ENSG00000271049, ENSG00000271099, ENSG00000271101, ENSG00000271109, ENSG00000271113, ENSG00000271118, ENSG00000271119, ENSG00000271190, ENSG00000271198, ENSG00000271200, ENSG00000271253, ENSG00000271269, ENSG00000271361, ENSG00000271380, ENSG00000271402, ENSG00000271428,
ENSG00000271430, ENSG00000271443, ENSG00000271484, ENSG00000271495, ENSG00000271538, ENSG00000271565, ENSG00000271569, ENSG00000271576, ENSG00000271581, ENSG00000271616, ENSG00000271680, ENSG00000271714, ENSG00000271727, ENSG00000271741, ENSG00000271784, ENSG00000271810, ENSG00000271849, ENSG00000271853, ENSG00000271855, ENSG00000271857, ENSG00000271874, ENSG00000271880, ENSG00000271888, ENSG00000271918, ENSG00000271938,
ENSG00000271949, ENSG00000271991, ENSG00000272002, ENSG00000272053, ENSG00000272057, ENSG00000272081, ENSG00000272086, ENSG00000272104, ENSG00000272145, ENSG00000272146, ENSG00000272162, ENSG00000272172, ENSG00000272192, ENSG00000272195, ENSG00000272205, ENSG00000272250, ENSG00000272259, ENSG00000272273, ENSG00000272277, ENSG00000272282, ENSG00000272297, ENSG00000272356, ENSG00000272384, ENSG00000272410, ENSG00000272438,
ENSG00000272446, ENSG00000272459, ENSG00000272502, ENSG00000272508, ENSG00000272523, ENSG00000272524, ENSG00000272525, ENSG00000272556, ENSG00000272562, ENSG00000272617, ENSG00000272645, ENSG00000272647, ENSG00000272657, ENSG00000272662, ENSG00000272663, ENSG00000272677, ENSG00000272679, ENSG00000272692, ENSG00000272693, ENSG00000272710, ENSG00000272721, ENSG00000272734, ENSG00000272741, ENSG00000272752, ENSG00000272762,
ENSG00000272772, ENSG00000272801, ENSG00000272822, ENSG00000272834, ENSG00000272853, ENSG00000272865, ENSG00000272869, ENSG00000272888, ENSG00000272894, ENSG00000272896, ENSG00000272916, ENSG00000272921, ENSG00000272933, ENSG00000272967, ENSG00000272969, ENSG00000272980, ENSG00000272994, ENSG00000273004, ENSG00000273015, ENSG00000273025, ENSG00000273049, ENSG00000273062, ENSG00000273066, ENSG00000273129, ENSG00000273137,
ENSG00000273154, ENSG00000273155, ENSG00000273167, ENSG00000273171, ENSG00000273179, ENSG00000273184, ENSG00000273189, ENSG00000273217, ENSG00000273249, ENSG00000273269, ENSG00000273270, ENSG00000273272, ENSG00000273297, ENSG00000273299, ENSG00000273341, ENSG00000273345, ENSG00000273352, ENSG00000273356, ENSG00000273373, ENSG00000273432, ENSG00000273433, ENSG00000273472, ENSG00000273515, ENSG00000273537, ENSG00000273571,
ENSG00000273596, ENSG00000273623, ENSG00000273637, ENSG00000273654, ENSG00000273658, ENSG00000273674, ENSG00000273677, ENSG00000273701, ENSG00000273724, ENSG00000273734, ENSG00000273885, ENSG00000273974, ENSG00000274051, ENSG00000274075, ENSG00000274086, ENSG00000274114, ENSG00000274173, ENSG00000274212, ENSG00000274259, ENSG00000274269, ENSG00000274322, ENSG00000274381, ENSG00000274430, ENSG00000274446, ENSG00000274481,
ENSG00000274547, ENSG00000274562, ENSG00000274605, ENSG00000274760, ENSG00000274798, ENSG00000274874, ENSG00000274915, ENSG00000274922, ENSG00000274934, ENSG00000275033, ENSG00000275106, ENSG00000275110, ENSG00000275121, ENSG00000275130, ENSG00000275157, ENSG00000275161, ENSG00000275198, ENSG00000275227, ENSG00000275254, ENSG00000275294, ENSG00000275307, ENSG00000275339, ENSG00000275359, ENSG00000275372, ENSG00000275386,
ENSG00000275395, ENSG00000275406, ENSG00000275448, ENSG00000275559, ENSG00000275613, ENSG00000275634, ENSG00000275645, ENSG00000275646, ENSG00000275647, ENSG00000275674, ENSG00000275688, ENSG00000275693, ENSG00000275772, ENSG00000275839, ENSG00000275942, ENSG00000275944, ENSG00000275945, ENSG00000275981, ENSG00000276074, ENSG00000276087, ENSG00000276089, ENSG00000276116, ENSG00000276141, ENSG00000276185, ENSG00000276208,
ENSG00000276210, ENSG00000276302, ENSG00000276386, ENSG00000276388, ENSG00000276418, ENSG00000276470, ENSG00000276494, ENSG00000276528, ENSG00000276530, ENSG00000276556, ENSG00000276570, ENSG00000276678, ENSG00000276685, ENSG00000276690, ENSG00000276706, ENSG00000276718, ENSG00000276771, ENSG00000276784, ENSG00000276805, ENSG00000276884, ENSG00000276892, ENSG00000276965, ENSG00000276991, ENSG00000277066, ENSG00000277072,
ENSG00000277108, ENSG00000277142, ENSG00000277290, ENSG00000277320, ENSG00000277427, ENSG00000277444, ENSG00000277460, ENSG00000277479, ENSG00000277490, ENSG00000277502, ENSG00000277509, ENSG00000277511, ENSG00000277524, ENSG00000277542, ENSG00000277565, ENSG00000277583, ENSG00000277602, ENSG00000277640, ENSG00000277653, ENSG00000277715, ENSG00000277737, ENSG00000277752, ENSG00000277755, ENSG00000277782, ENSG00000277830,
ENSG00000277913, ENSG00000277916, ENSG00000277922, ENSG00000277941, ENSG00000277957, ENSG00000277986, ENSG00000278013, ENSG00000278039, ENSG00000278040, ENSG00000278045, ENSG00000278050, ENSG00000278077, ENSG00000278144, ENSG00000278217, ENSG00000278236, ENSG00000278287, ENSG00000278324, ENSG00000278332, ENSG00000278400, ENSG00000278419, ENSG00000278454, ENSG00000278513, ENSG00000278643, ENSG00000278708, ENSG00000278861,
ENSG00000278863, ENSG00000278887, ENSG00000278893, ENSG00000278901, ENSG00000278918, ENSG00000278922, ENSG00000278951, ENSG00000278952, ENSG00000278953, ENSG00000278963, ENSG00000278965, ENSG00000278973, ENSG00000278986, ENSG00000278993, ENSG00000279002, ENSG00000279011, ENSG00000279019, ENSG00000279029, ENSG00000279035, ENSG00000279048, ENSG00000279056, ENSG00000279063, ENSG00000279065, ENSG00000279066, ENSG00000279068,
ENSG00000279069, ENSG00000279076, ENSG00000279082, ENSG00000279086, ENSG00000279098, ENSG00000279114, ENSG00000279119, ENSG00000279123, ENSG00000279126, ENSG00000279135, ENSG00000279140, ENSG00000279152, ENSG00000279155, ENSG00000279160, ENSG00000279174, ENSG00000279176, ENSG00000279198, ENSG00000279212, ENSG00000279220, ENSG00000279227, ENSG00000279229, ENSG00000279248, ENSG00000279257, ENSG00000279259, ENSG00000279264,
ENSG00000279281, ENSG00000279283, ENSG00000279300, ENSG00000279306, ENSG00000279320, ENSG00000279329, ENSG00000279340, ENSG00000279344, ENSG00000279346, ENSG00000279353, ENSG00000279362, ENSG00000279364, ENSG00000279369, ENSG00000279378, ENSG00000279397, ENSG00000279407, ENSG00000279410, ENSG00000279422, ENSG00000279430, ENSG00000279431, ENSG00000279434, ENSG00000279446, ENSG00000279473, ENSG00000279483, ENSG00000279488,
ENSG00000279491, ENSG00000279498, ENSG00000279499, ENSG00000279500, ENSG00000279504, ENSG00000279530, ENSG00000279539, ENSG00000279576, ENSG00000279581, ENSG00000279584, ENSG00000279591, ENSG00000279592, ENSG00000279593, ENSG00000279601, ENSG00000279602, ENSG00000279609, ENSG00000279613, ENSG00000279620, ENSG00000279621, ENSG00000279631, ENSG00000279641, ENSG00000279644, ENSG00000279650, ENSG00000279663, ENSG00000279673,
ENSG00000279679, ENSG00000279689, ENSG00000279691, ENSG00000279692, ENSG00000279698, ENSG00000279708, ENSG00000279711, ENSG00000279721, ENSG00000279742, ENSG00000279744, ENSG00000279747, ENSG00000279748, ENSG00000279753, ENSG00000279757, ENSG00000279764, ENSG00000279775, ENSG00000279781, ENSG00000279791, ENSG00000279799, ENSG00000279811, ENSG00000279816, ENSG00000279840, ENSG00000279845, ENSG00000279852, ENSG00000279859,
ENSG00000279861, ENSG00000279865, ENSG00000279877, ENSG00000279879, ENSG00000279884, ENSG00000279886, ENSG00000279901, ENSG00000279908, ENSG00000279909, ENSG00000279953, ENSG00000279962, ENSG00000279971, ENSG00000279977, ENSG00000279981, ENSG00000279983, ENSG00000279988, ENSG00000280014, ENSG00000280022, ENSG00000280040, ENSG00000280046, ENSG00000280050, ENSG00000280057, ENSG00000280062, ENSG00000280129, ENSG00000280134,
ENSG00000280136, ENSG00000280137, ENSG00000280139, ENSG00000280151, ENSG00000280155, ENSG00000280157, ENSG00000280161, ENSG00000280171, ENSG00000280173, ENSG00000280177, ENSG00000280186, ENSG00000280187, ENSG00000280194, ENSG00000280214, ENSG00000280221, ENSG00000280229, ENSG00000280233, ENSG00000280241, ENSG00000280247, ENSG00000280248, ENSG00000280251, ENSG00000280261, ENSG00000280265, ENSG00000280266, ENSG00000280277,
ENSG00000280303, ENSG00000280305, ENSG00000280320, ENSG00000280326, ENSG00000280331, ENSG00000280332, ENSG00000280359, ENSG00000280362, ENSG00000280367, ENSG00000280388, ENSG00000280400, ENSG00000280408, ENSG00000280414, ENSG00000280416, ENSG00000280417, ENSG00000280426, ENSG00000280429, ENSG00000280440, ENSG00000280444, ENSG00000280449, ENSG00000280494, ENSG00000280530, ENSG00000280537, ENSG00000280561, ENSG00000280571,
ENSG00000280607, ENSG00000280649, ENSG00000280671, ENSG00000280734, ENSG00000280778, ENSG00000280850, ENSG00000280852, ENSG00000280890, ENSG00000280893, ENSG00000280904, ENSG00000280987, ENSG00000280991, ENSG00000281010, ENSG00000281126, ENSG00000281162, ENSG00000281182, ENSG00000281192, ENSG00000281311, ENSG00000281348, ENSG00000281501, ENSG00000281527, ENSG00000281641, ENSG00000281656, ENSG00000281741, ENSG00000281760,
ENSG00000281825, ENSG00000281937, ENSG00000281938, ENSG00000281941, ENSG00000282206, ENSG00000282278, ENSG00000282300, ENSG00000282527, ENSG00000282682, ENSG00000282804, ENSG00000282827, ENSG00000282836, ENSG00000282840, ENSG00000282946, ENSG00000282988, ENSG00000282996, ENSG00000283000, ENSG00000283064, ENSG00000283101, ENSG00000283108, ENSG00000283138, ENSG00000283141, ENSG00000283142, ENSG00000283156, ENSG00000283162,
ENSG00000283186, ENSG00000283196, ENSG00000283201, ENSG00000283208, ENSG00000283219, ENSG00000283224, ENSG00000283234, ENSG00000283245, ENSG00000283263, ENSG00000283285, ENSG00000283299, ENSG00000283321, ENSG00000283332, ENSG00000283352, ENSG00000283390, ENSG00000283402, ENSG00000283411, ENSG00000283451, ENSG00000283460, ENSG00000283467, ENSG00000283472, ENSG00000283495, ENSG00000283515, ENSG00000283528, ENSG00000283549,
ENSG00000283563, ENSG00000283576, ENSG00000283580, ENSG00000283590, ENSG00000283618, ENSG00000283619, ENSG00000283623, ENSG00000283627, ENTPD1, ENTPD1-AS1, ENTPD2, ENTPD3-AS1, ENTPD4, ENTPD5, ENTPD6, ENTPD8, ENTR1, ENTREP3, ENY2, EOGT, EOLA1, EOLA1-DT, EOLA2, EOLA2-DT, EOMES,
EP300, EP300-AS1, EP400, EP400P1, EPAS1, EPB41, EPB41L1, EPB41L2, EPB41L3, EPB41L4B, EPB41L5, EPC1, EPC1-AS1, EPC2, EPCAM, EPCIP-AS1, EPDR1, EPG5, EPHA1, EPHA4, EPHA5, EPHA5-AS1, EPHB1, EPHB3, EPHB4,
EPHB6, EPHX1, EPHX2, EPIST, EPM2A, EPM2A-DT, EPM2AIP1, EPN1, EPN2, EPN2-AS1, EPO, EPOP, EPOR, EPRS1, EPS15, EPS15-AS1, EPS15L1, EPS8, EPS8L1, EPS8L2, ERAL1, ERAP1, ERAP2, ERBB2, ERBB3,
ERBIN, ERC1, ERC2, ERCC1, ERCC2, ERCC3, ERCC4, ERCC5, ERCC6, ERCC6L2, ERCC6L2-AS1, ERCC8, EREG, ERF, ERFE, ERG28, ERGIC1, ERGIC2, ERGIC3, ERH, ERI1, ERI2, ERI3, ERICH1, ERICH6,
ERICH6-AS1, ERLEC1, ERLIN1, ERLIN2, ERMAP, ERMARD, ERMN, ERMP1, ERN1, ERN2, ERO1B, ERP27, ERP29, ERP44, ERV3-1, ERVH48-1, ERVK3-1, ESAM, ESAM-AS1, ESCO1, ESCO2, ESD, ESF1, ESM1, ESPL1,
ESPN, ESPNL, ESR1, ESR2, ESRP1, ESRP2, ESRRA, ESRRG, ESS2, ESYT1, ESYT2, ESYT3, ETAA1, ETF1, ETFA, ETFB, ETFBKMT, ETFDH, ETFRF1, ETHE1, ETNK1, ETNK1-DT, ETS1, ETS2, ETV1,
ETV2, ETV3, ETV4, ETV5, ETV6, EVA1A, EVA1A-AS, EVA1B, EVA1C, EVC, EVC2, EVI2A, EVI2B, EVI5, EVI5L, EVL, EWSAT1, EWSR1, EXD1, EXD2, EXD3, EXO1, EXO5, EXOC1, EXOC1L,
EXOC2, EXOC3L1, EXOC3L4, EXOC4, EXOC5, EXOC6, EXOC6B, EXOC7, EXOC8, EXOG, EXOSC1, EXOSC10, EXOSC2, EXOSC3, EXOSC4, EXOSC5, EXOSC6, EXOSC7, EXOSC8, EXOSC8P1, EXOSC9, EXPH5, EXT1, EXT2, EXTL2,
EXTL3, EXTL3-AS1, EYA1, EYA2-AS1, EYA3, EYS, EZH1, EZH2, EZR, EZR-AS1, F10, F11, F11R, F12, F13A1, F13B, F2, F2R, F2RL1, F2RL2, F3, F5, F7, F8, F8A1,
FA2H, FAABTP, FAAH, FAAH2, FAAP100, FAAP20, FAAP24, FABP1, FABP3, FABP5P3, FABP6, FADD, FADS1, FADS2, FADS3, FAF1, FAF2, FAH, FAHD1, FAHD2A, FAHD2B, FAIM, FALEC, FAM107B, FAM110A,
FAM110B, FAM111A, FAM111A-DT, FAM111B, FAM114A1, FAM114A2, FAM117A, FAM117B, FAM120A, FAM120AOS, FAM120B, FAM124A, FAM131A, FAM131B, FAM131B-AS2, FAM131C, FAM133B, FAM133GP, FAM135A, FAM13A, FAM13B, FAM13C, FAM149A, FAM149B1, FAM149DP,
FAM151B, FAM151B-DT, FAM157A, FAM157D, FAM161A, FAM161B, FAM162A, FAM167A, FAM167A-AS1, FAM168A, FAM168B, FAM169A, FAM169BP, FAM171A2, FAM174A, FAM174A-DT, FAM174B, FAM174C, FAM177B, FAM181A, FAM181A-AS1, FAM181B, FAM184A, FAM185A, FAM186A,
FAM187A, FAM187B2P, FAM193A, FAM193B, FAM199X, FAM204A, FAM20B, FAM20C, FAM216A, FAM217B, FAM218A, FAM219A, FAM219B, FAM21EP, FAM220A, FAM221A, FAM221B, FAM222A, FAM222B, FAM227A, FAM227B, FAM228A, FAM228B, FAM229A, FAM229B,
FAM234A, FAM234B, FAM238A, FAM240C, FAM241B, FAM27B, FAM32A, FAM3A, FAM3B, FAM3C, FAM43A, FAM47E, FAM47E-STBD1, FAM50A, FAM50B, FAM53B, FAM53B-AS1, FAM66B, FAM66C, FAM76A, FAM76B, FAM78A, FAM81A, FAM81B, FAM86B1,
FAM86B2, FAM86B3P, FAM86C1P, FAM86C2P, FAM86DP, FAM86FP, FAM86HP, FAM86JP, FAM8A1, FAM91A1, FAM9B, FAN1, FANCA, FANCB, FANCD2, FANCE, FANCG, FANCI, FANCL, FANCM, FANK1, FAR1, FAR2, FAR2-AS1, FAR2P2,
FAR2P3, FARP1, FARP2, FARS2-AS2, FARSA, FARSA-AS1, FARSB, FAS, FASLG, FASN, FASTK, FASTKD1, FASTKD2, FASTKD3, FASTKD4, FASTKD5, FAT1, FAT3, FAT4, FAU, FAUP4, FAXC, FAXDC2, FBF1, FBH1,
FBL, FBLN1, FBLN2, FBLN5, FBLN7, FBN1, FBN3, FBP1, FBRS, FBRSL1, FBXL12, FBXL13, FBXL14, FBXL15, FBXL16, FBXL17, FBXL18, FBXL19, FBXL19-AS1, FBXL2, FBXL20, FBXL22, FBXL3, FBXL4, FBXL5,
FBXL6, FBXL8, FBXL9P, FBXO10, FBXO11, FBXO15, FBXO16, FBXO17, FBXO2, FBXO21, FBXO22, FBXO24, FBXO25, FBXO27, FBXO28, FBXO3, FBXO30, FBXO31, FBXO32, FBXO33, FBXO34, FBXO34-AS1, FBXO36, FBXO38, FBXO39,
FBXO4, FBXO41, FBXO42, FBXO43, FBXO44, FBXO45, FBXO46, FBXO48, FBXO5, FBXO6, FBXO7, FBXO8, FBXO9, FBXW11, FBXW2, FBXW5, FBXW7, FBXW8, FBXW9, FCAMR, FCER2, FCF1, FCF1P4, FCGR2A, FCGRT,
FCHO1, FCHO2, FCHSD1, FCHSD2, FCMR, FCN1, FCRL1, FCRL2, FCRL3, FCRL3-AS1, FCRL4, FCRLA, FCRLB, FCSK, FDFT1, FDPS, FDX1, FDX2, FDXACB1, FDXR, FECH, FEM1A, FEM1B, FEM1C, FEN1,
FENDRR, FER, FER1L4, FERMT1, FERMT2, FERMT3, FERRY3, FETUB, FEZ2, FEZF1, FEZF1-AS1, FEZF2, FFAR4, FGA, FGD2, FGD3, FGD4, FGD5-AS1, FGD6, FGF1, FGF11, FGF12, FGF13, FGF14, FGF14-AS2,
FGF14-IT1, FGF18, FGF19, FGF20, FGF22, FGF7, FGF8, FGF9, FGFBP2, FGFBP3, FGFR1OP2, FGFR4, FGFRL1, FGG, FGGY, FGL1, FGR, FH, FHAD1, FHDC1, FHIP1A, FHIP1A-DT, FHIP1B, FHIP2A, FHIP2B,
FHIT, FHL1P1, FHL3, FHOD1, FHOD3, FIBCD1, FIBP, FICD, FIG4, FIGNL1, FILIP1, FILIP1L, FIP1L1, FIRRE, FIRRM, FIS1, FITM2, FIZ1, FKBP10, FKBP11, FKBP14, FKBP15, FKBP1A, FKBP1B, FKBP2,
FKBP3, FKBP4, FKBP5, FKBP7, FKBP8, FKBP9, FKBPL, FKRP, FKTN, FKTN-AS1, FLAD1, FLCN, FLG-AS1, FLI1, FLII, FLJ13224, FLJ30679, FLJ33534, FLJ38576, FLJ46284, FLNA, FLNB, FLNB-AS1, FLNC-AS1, FLOT1,
FLOT2, FLRT3, FLT3LG, FLT4, FLVCR1, FLVCR1-DT, FLVCR2, FLYWCH1, FLYWCH2, FMC1, FMC1-LUC7L2, FMN1, FMN2, FMNL1, FMNL2, FMNL3, FMO4, FMO5, FMR1, FMR1-AS1, FN1, FN3K, FN3KRP, FNBP1, FNBP1L,
FNBP4, FNDC1, FNDC11, FNDC3A, FNDC3B, FNDC4, FNDC5, FNIP1, FNTA, FNTB, FO704657.1, FOCAD-AS1, FOLR3, FOS, FOSB, FOSL1, FOSL2, FOSL2-AS1, FOXA1, FOXA2, FOXA3, FOXB2, FOXD1, FOXD3, FOXD3-AS1,
FOXF1, FOXG1, FOXH1, FOXI3, FOXJ1, FOXJ2, FOXJ3, FOXK1, FOXK2, FOXL1, FOXM1, FOXN1, FOXN2, FOXN3, FOXN3-AS1, FOXO1, FOXO3, FOXO4, FOXP1, FOXP2, FOXP4, FOXP4-AS1, FOXQ1, FOXRED1, FOXRED2,
FP325330.2, FP325332.1, FPGS, FPGT, FPGT-TNNI3K, FPR1, FRA10AC1, FRAS1, FRAT1, FRAT2, FREY1, FRG1, FRG1-DT, FRG1BP, FRG1CP, FRG1HP, FRG2IP, FRK, FRMD1, FRMD3, FRMD3-AS1, FRMD4A, FRMD4B, FRMD5, FRMD6,
FRMD7, FRMD8, FRMPD1, FRMPD2, FRRS1, FRS2, FRS3, FRY, FRYL, FRZB, FSAF1, FSBP, FSCN1, FSCN3, FSD1, FSD1L, FSD2, FSHB, FSIP1, FST, FSTL1, FSTL3, FSTL5, FTCD, FTCDNL1,
FTH1, FTL, FTO, FTSJ1, FTSJ3, FTX, FUBP1, FUBP3, FUCA1, FUCA2, FUNDC1, FUNDC2, FUOM, FUS, FUT4, FUT5, FUT6, FUT8, FUZ, FXN, FXR1, FXR2, FXYD5, FXYD6, FXYD7,
FYB1, FYCO1, FYN, FYRD1, FYTTD1, FZD1, FZD2, FZD3, FZD4, FZD4-DT, FZD5, FZD6, FZD8, FZD9, FZR1, G2E3, G3BP1, G3BP2, G6PC1, G6PC3, G6PD, GAA, GAB1, GAB2, GAB3,
GABARAP, GABARAPL1, GABARAPL2, GABBR1, GABBR2, GABPA, GABPB1, GABPB2, GABRA5, GABRA6, GABRB2, GABRB3, GABRE, GABRR1, GACAT2, GAD1, GAD2, GADD45A, GADD45B, GADD45G, GADL1, GAK, GAL3ST1, GAL3ST3, GAL3ST4,
GALC, GALE, GALK1, GALK2, GALM, GALNS, GALNT1, GALNT10, GALNT11, GALNT12, GALNT13, GALNT14, GALNT15, GALNT16, GALNT18, GALNT2, GALNT3, GALNT4, GALNT6, GALNT7, GALNT7-DT, GALNT8, GALNT9, GALNTL6, GALT,
GAMT, GAN, GANAB, GANC, GAP43, GAPDH, GAPDHP16, GAPDHP50, GAPLINC, GAPT, GAPVD1, GAR1, GAR1-DT, GAREM1, GAREM2, GARIN5A, GARNL3, GARRE1, GARS1, GART, GAS1, GAS1RR, GAS2, GAS2L1, GAS2L3,
GAS5, GAS6, GAS7, GASK1A, GASK1B, GASK1B-AS1, GATA2, GATA3, GATA3-AS1, GATA6, GATA6-AS1, GATAD1, GATAD2A, GATAD2B, GATB, GATC, GATD1, GATD1-DT, GATM, GAU1, GBA1, GBA1LP, GBA3, GBE1, GBF1,
GBGT1, GBP2, GBP3, GBP4, GBX1, GBX2, GCA, GCAWKR, GCC1, GCC2, GCC2-AS1, GCDH, GCFC2, GCGR, GCH1, GCHFR, GCKR, GCLC, GCLM, GCN1, GCNT1, GCNT2, GCNT2P1, GCNT3, GCSAM,
GCSH, GDA, GDAP1, GDAP2, GDE1, GDF11, GDF15, GDF5, GDF6, GDF7, GDF9, GDI1, GDI2, GDI2P2, GDPD1, GDPD2, GDPD5, GDPGP1, GEM, GEMIN2, GEMIN4, GEMIN5, GEMIN6, GEMIN7, GEMIN8,
GEN1, GET1, GET4, GFAP, GFER, GFI1, GFI1B, GFM1, GFM2, GFOD1, GFOD2, GFOD3P, GFPT2, GFRA2, GFUS, GFY, GGA1, GGA2, GGA3, GGACT, GGCT, GGCTP1, GGCX, GGH, GGNBP2,
GGPS1, GGT1, GGT6, GGT7, GGTA1, GH1, GH2, GHDC, GHET1, GHITM, GHR, GHRHR, GHRL, GHRLOS, GID4, GID8, GIGYF2, GIHCG, GIMAP2, GIMAP4, GIMAP5, GIN1, GINM1, GINS1, GINS2
